valproate β-oxidation
Homo sapiens, Biocyc, Enrichment Map gene sets

Identifier: PWY-8182

Genes (5):
ECHS1, ACAT1, ACSM1, ACAT2, ACADSB
